# ATP hydrolysis coupled cation transmembrane transport

Organism: Homo sapiens
Source: miEAA, miRPathDB GO Biological process mature

microRNAs (4):
- hsa-miR-1-3p
- hsa-miR-100-5p
- hsa-miR-5003-5p
- hsa-miR-6886-3p
